Organism: Homo sapiens
Source: Probes & Drugs

Targets (4):
- EGFR (epidermal growth factor receptor): covalent; biochemical pActivity 7.39; cellular pActivity 7.96
- ERBB2 (erb-b2 receptor tyrosine kinase 2): covalent; biochemical pActivity 7.21; cellular pActivity 7.21
- ERBB4 (erb-b2 receptor tyrosine kinase 4): covalent; biochemical pActivity 8.52; cellular pActivity 8.52
- JAK3 (Janus kinase 3): cellular pActivity 5.13

Compound: PD137278
